Phenotype: abnormal femur morphology
Species: Rattus norvegicus
Database: Rat Genome Database, Mammalian Phenotype annotations
Description: any structural anomaly of the long bone of the thigh
Identifier: MP:0000559
Parent terms: is a abnormal hindlimb stylopod morphology; is a abnormal limb long bone morphology
Child terms with annotated genes: decreased femur size (2)

Genes whose perturbation gives this phenotype (3):
- Cyp27b1 (cytochrome P450, family 27, subfamily b, polypeptide 1): PMID:32231239
- Lrp5 (LDL receptor related protein 5): PMID:32833527
- Vdr (vitamin D receptor): PMID:32231239

Further genes annotated to more specific terms (2):
Cftr, Nppc
